response to light intensity (GO:0009642)
Mus musculus, miEAA, GO Annotations indirect mature

microRNAs (6):
- mmu-miR-124-3p
- mmu-miR-15a-5p
- mmu-miR-327
- mmu-miR-340-5p
- mmu-miR-539-5p
- mmu-miR-706
